membrane protein dislocase activity
Caenorhabditis elegans, Gene Ontology annotations

The activity of removing a protein from a membrane, by binding to a transmembrane helical fragment of a tail-anchored protein and releasing it from the the hydrophobic region of one or both lipid bilayers. The reaction is driven by ATP hydrolysis.

Identifier: GO:0140567
Parent terms: is a protein carrier activity; is a ATP-dependent activity
Aspect: molecular function
Evidence codes: IBA biological aspect of ancestor

Genes annotated directly (1):
- catp-8 (putative manganese-transporting ATPase catp-8): enables, IBA
